TTYH2 (Homo sapiens): relations recorded in curated interaction databases

TTYH2 interacts with AGRN (BioGRID) [PMID 29872149]; C11orf87 (BioGRID) [PMID 33961781]; C5AR1 (BioGRID) [PMID 33961781]; CCND2 (BioGRID) [PMID 28205554]; CDKN2B (BioGRID) [PMID 28205554]; COPB1 (IntAct/BioGRID) [PMID 30670146]; ERBB2 (BioGRID) [PMID 28205554]; FGFR4 (BioGRID) [PMID 28205554]; GPR37 (IntAct/BioGRID) [PMID 28298427]; GRB2 (IntAct/BioGRID) [PMID 21706016]; GRM1 (BioGRID) [PMID 28205554]; IGF1R (BioGRID) [PMID 28205554]; IKBKG (IntAct/BioGRID) [PMID 20098747]; KAT2A (BioGRID) [PMID 28205554]; KDELR2 (BioGRID) [PMID 28205554]; MANSC1 (IntAct/BioGRID) [PMID 28514442, 33961781]; NEDD4 (BioGRID) [PMID 18577513]; NEDD4L (HPRD) [PMID 18577513]; NF2 (BioGRID) [PMID 28205554]; PDGFRA (BioGRID) [PMID 28205554]; PILRB (BioGRID) [PMID 33961781]; S1PR1 (BioGRID) [PMID 33961781]; TRARG1 (BioGRID) [PMID 32296183]; TTYH3 (HPRD) [PMID 18577513].